# autosomal recessive nonsyndromic deafness 18A

Organism: Mus musculus
Source: Alliance of Genome Resources disease annotations
Evidence codes: IEA electronic annotation; TAS traceable author statement

An autosomal recessive nonsyndromic deafness that is characterized by prelingual onset with severe to profound, stable hearing loss and has material basis in mutation in the USH1C gene on chromosome 11p15.

Associated genes (1):
- Ush1c (USH1 protein network component harmonin): implicated, TAS (Ush1c<dfcr-2J>) PMID:14519688; TAS (Ush1c<dfcr>) PMID:14519688; TAS (Ush1c<dfcr-4J>) | implicated via orthology, IEA based on USH1C (Hsa)

Identifier: DOID:0110473
Synonyms: autosomal recessive deafness 18A; AUTOSOMAL RECESSIVE NONSYNDROMIC HEARING LOSS 18A; DFNB18A
Parent terms: is a autosomal recessive nonsyndromic deafness; is a Autosomal Recessive Nonsyndromic Deafness 18
